# Hematopoietic cell

Organism: Homo sapiens
Source: miEAA, Published cell specific mature

microRNAs (5):
- hsa-miR-140-3p
- hsa-miR-1468-5p
- hsa-miR-181c-5p
- hsa-miR-4767
- hsa-miR-6731-3p
